Organism: Homo sapiens
Source: GenCC gene-disease validity submissions

Genes (1):
- ARX (aristaless related homeobox): supportive (x-linked, Orphanet) PMID:11889467

Disease: Partington syndrome
Identifier: MONDO:0010654
